# G04672QB

Organism: Homo sapiens
Source: Harmonizome dataset GlyGen Glycosylated Proteins
Set type: glycan
Association: protein-ligand (chemical) associations curated from protein association studies
Measurement: association by literature curation

Genes (17):
- PPT1 (palmitoyl-protein thioesterase 1)
- OLFML3 (olfactomedin like 3)
- LAMP1 (lysosome associated membrane protein 1)
- CLU (clusterin)
- BGN (biglycan)
- EGFR (epidermal growth factor receptor)
- UMOD (uromodulin)
- TMED7 (transmembrane p24 trafficking protein 7)
- PIP (prolactin induced protein)
- CELA3B (chymotrypsin like elastase 3B)
- CD68 (CD68 molecule)
- IGHA2 (immunoglobulin heavy constant alpha 2 (A2m marker))
- PTGDS (prostaglandin D2 synthase)
- FBN1 (fibrillin 1)
- AMBP (alpha-1-microglobulin/bikunin precursor)
- THBS1 (thrombospondin 1)
- LUM (lumican)

Link: https://glygen.org/glycan/G04672QB
